Organism: Mus musculus
Source: miEAA, GO Annotations mature

microRNAs (2):
mmu-miR-199a-5p, mmu-miR-214-3p

microRNA set: regulation of mitochondrion organization (GO:0010821)
